Organism: Homo sapiens
Source: Rat Genome Database disease ontology annotations
Evidence codes: IAGP association of genotype and phenotype

Genes annotated directly (1):
- FOXL1 (forkhead box L1): IAGP from OMIM; IAGP from ClinVar PMID:30311386

Disease: otosclerosis 11
An otosclerosis that is characterized by onset of progressive hearing loss in the second to third decade of life and that has material basis in the locus associated with Forkhead Box L1 gene (FOXL1) on chromosome 16q24.
Identifier: DOID:0060928
Synonyms: OTSC11
Parent terms: is a otosclerosis
